rigid spine muscular dystrophy 1
Danio rerio, Alliance of Genome Resources disease annotations

A congenital muscular dystrophy characterized by intrasarcoplasmic aggregates of desmin resulting in spinal rigidity, abnormal posture (limitation of neck and trunk flexure), progressive scoliosis of the spine, early marked cervico-axial muscle weakness with relatively preserved strength and function of the extremities and progressive respiratory insufficiency that has material basis in homozygous or compound heterozygous mutation in the SEPN1 gene on chromosome 1p36.

Identifier: DOID:0110633
Synonyms: classic MMD; classic multiminicore disease; classic multiminicore myopathy; CMYP3; congenital muscular dystrophy, merosin positive with early spine rigidity; congenital muscular dystrophy with rigid spine
Parent terms: is a congenital muscular dystrophy; is a autosomal recessive disease; is a scoliosis
Evidence codes: IEA electronic annotation

Associated genes (1):
- selenon (selenoprotein N): implicated via orthology, IEA based on SELENON (Hsa), Selenon (Mmu)
